PDZ
Caenorhabditis elegans, WormEnrichr library Pfam Domains 2019

Set type: genes whose proteins contain a domain or belong to a family

Genes (13):
cnk-1, dlg-1, let-413, lin-10, lin-2, mics-1, mig-5, par-3, par-6, ptp-1, pxf-1, stn-1, syd-1
